Organism: Homo sapiens
Source: Rat Genome Database disease ontology annotations
Evidence codes: IAGP association of genotype and phenotype

Genes annotated directly (2):
- BAX (BCL2 associated X, apoptosis regulator): IAGP from ClinVar PMID:25741868
- SPTAN1 (spectrin alpha, non-erythrocytic 1): IAGP from ClinVar; IAGP from OMIM; IAGP from ClinVar PMID:17576681; 8 more

Disease: developmental and epileptic encephalopathy 5
A developmental and epileptic encephalopathy characterized by global developmental delay and onset in the first months of life of tonic seizures or infantile spasms that has material basis in heterozygous mutation in the SPTAN1 gene on chromosome 9q34.
Identifier: DOID:0080438
Synonyms: DEE5; early infantile epileptic encephalopathy 5; EIEE5
Parent terms: is a early infantile epileptic encephalopathy; is a autosomal dominant disease; is a developmental and epileptic encephalopathy
